microRNA set: Interstitial Cystitis
Species: Homo sapiens
Database: miEAA, HMDD precursor

microRNAs (12):
hsa-mir-199a-1 hsa-mir-199a-2 hsa-mir-320a hsa-mir-320b-1 hsa-mir-320b-2 hsa-mir-320c-1 hsa-mir-320c-2 hsa-mir-320d-1 hsa-mir-320d-2 hsa-mir-328 hsa-mir-449b hsa-mir-500a
